Pseudomonas chlororaphis subsp. chlororaphis: curated Gene Ontology annotations
Source: UniProt-GOA
Evidence codes: EXP inferred from experiment; ISS sequence or structural similarity

GTPase activity (molecular function, GO:0003924)
- P31521 (Zinc chaperone P47K): enables, ISS

aliphatic aldoxime dehydratase activity (molecular function, GO:0034013)
- oxdA (Aliphatic aldoxime dehydratase): enables, EXP PMID:23382199; enables, EXP PMID:12773527
